Organism: Homo sapiens
Source: Harmonizome dataset TISSUES Curated Tissue Protein Expression Evidence Scores
Set type: tissue
Association: protein-tissue associations by integrating evidence from manual literature curation
Measurement: association by literature curation

Genes (17):
ABCA3, ASCL1, CACNA1H, CALCA, CCDC6, GFRA1, MBOAT4, NAA10, NAA15, NCOA4, PAM, PCM1, RET, RREB1, SNRPB, SNRPN, TCIM

Gene set: thyroid cancer cell
Cancer cell of the thyroid gland. (BRENDA Tissue and Enzyme Source Ontology, BTO_0000196)
